Organism: Homo sapiens
Source: miEAA, NPInter mature

microRNAs (109):
hsa-miR-1-3p hsa-miR-101-3p hsa-miR-105-3p hsa-miR-106a-3p hsa-miR-1183 hsa-miR-1225-3p hsa-miR-1236-3p hsa-miR-1253 hsa-miR-1265 hsa-miR-1271-5p hsa-miR-1279 hsa-miR-1283 hsa-miR-136-3p hsa-miR-137-3p hsa-miR-140-3p hsa-miR-141-3p hsa-miR-142-3p hsa-miR-144-3p hsa-miR-145-3p hsa-miR-147a hsa-miR-150-3p hsa-miR-151a-3p hsa-miR-153-3p hsa-miR-181a-3p hsa-miR-181b-5p
hsa-miR-181c-3p hsa-miR-181d-5p hsa-miR-182-3p hsa-miR-19b-1-5p hsa-miR-19b-2-5p hsa-miR-200a-3p hsa-miR-205-3p hsa-miR-2053 hsa-miR-206 hsa-miR-20b-3p hsa-miR-218-1-3p hsa-miR-218-2-3p hsa-miR-219a-1-3p hsa-miR-2276-3p hsa-miR-25-3p hsa-miR-298 hsa-miR-299-3p hsa-miR-31-3p hsa-miR-31-5p hsa-miR-3117-3p hsa-miR-3128 hsa-miR-3143 hsa-miR-3168 hsa-miR-3169 hsa-miR-3190-5p
hsa-miR-32-3p hsa-miR-320b hsa-miR-320c hsa-miR-320d hsa-miR-323b-3p hsa-miR-335-3p hsa-miR-33a-3p hsa-miR-363-3p hsa-miR-367-3p hsa-miR-371a-3p hsa-miR-382-3p hsa-miR-4262 hsa-miR-4267 hsa-miR-4268 hsa-miR-4289 hsa-miR-4307 hsa-miR-4321 hsa-miR-4322 hsa-miR-4429 hsa-miR-450b-3p hsa-miR-452-3p hsa-miR-493-3p hsa-miR-513c-5p hsa-miR-516a-3p hsa-miR-516b-3p
hsa-miR-520d-3p hsa-miR-524-3p hsa-miR-539-5p hsa-miR-543 hsa-miR-548b-3p hsa-miR-567 hsa-miR-569 hsa-miR-578 hsa-miR-579-3p hsa-miR-581 hsa-miR-582-3p hsa-miR-584-5p hsa-miR-593-3p hsa-miR-607 hsa-miR-613 hsa-miR-616-3p hsa-miR-641 hsa-miR-643 hsa-miR-645 hsa-miR-647 hsa-miR-659-3p hsa-miR-664a-3p hsa-miR-665 hsa-miR-7-1-3p hsa-miR-7-2-3p
hsa-miR-708-3p hsa-miR-875-3p hsa-miR-876-3p hsa-miR-877-3p hsa-miR-9-3p hsa-miR-92a-1-5p hsa-miR-92b-3p hsa-miR-934 hsa-miR-96-3p

microRNA set: RAB5A
